TRPC4 (Homo sapiens): relations recorded in MSigDB transcription factor motif sets

TRPC4 has its expression controlled by FOXC1; FOXF2; FOXO3; FOXO4; LEF1; MAZ; MYOD1; POU2F1; RELA; REPIN1; SP1; TCF12; TEAD1; TFAP4; UBP1.